Organism: Homo sapiens
Source: Harmonizome dataset GO Biological Process Annotations 2015
Set type: biological process

Genes (20):
SELE, TBC1D5, MAGI2, VEGFA, SCYL2, ARRB1, WNT3A, SYNJ2BP, PCSK9, NTF3, AHI1, DRD2, SFRP4, ATAD1, ANGPT1, ARRB2, PICK1, GH1, CD63, GREM1

Gene set: positive regulation of receptor internalization
Any process that activates or increases the frequency, rate or extent of receptor internalization. (Gene Ontology, GO_0002092)
Link: http://amigo.geneontology.org/amigo/term/GO:0002092
